Organism: Homo sapiens
Source: Harmonizome dataset HMDB Metabolites of Enzymes
Set type: metabolite
Association: protein-metabolite associations by manual literature curation
Measurement: association by literature curation

Genes (34):
DGAT2, LPL, MGLL, PNPLA3, MTTP, LIPE, SLC27A1, APOC3, CD36, LIPA, PNLIPRP1, CEL, CES1, CPT2, MOGAT3, LIPG, APOA1, APOA5, PLB1, LIPC, APOB, CPT1A, DGAT1, CPT1B, CETP,
P4HB, LIPF, PNPLA4, PNLIPRP2, MOGAT1, APOA4, PNLIP, APOE, MOGAT2

Gene set: TG(20:1(11Z)/22:5(7Z,10Z,13Z,16Z,19Z)/24:1(15Z))
Link: http://www.hmdb.ca/metabolites/HMDB50816
